PMC7664196 F3
Homo sapiens, Enrichr library PFOCR Pathways 2023

Study: PMC7664196
Set type: genes read from a pathway figure of a published paper
Resource: https://pfocr.wikipathways.org/

Genes (9):
- ATG16L1 (autophagy related 16 like 1)
- MTOR (mechanistic target of rapamycin kinase)
- ORAI1 (ORAI calcium release-activated calcium modulator 1)
- BCL2 (BCL2 apoptosis regulator)
- ATG14 (autophagy related 14)
- PLP2 (proteolipid protein 2)
- BECN1 (beclin 1)
- ATG13 (autophagy related 13)
- STIM1 (stromal interaction molecule 1)
